Organism: Caenorhabditis elegans
Source: WormBase anatomy annotations
Further genes annotated only to more specific terms: 455

Genes expressed here (1):
- unc-130 (Forkhead box protein unc-130): WBPaper00049848 | partial, WBPaper00049848

Structure: ventral body wall muscle
body wall muscle cell on the ventral side of animal.
Identifier: WBbt:0008390
Parent terms: is a body wall muscle cell
Child terms with annotated genes: VL muscle (449); VR muscle (455)
